# Estrone

Organism: Homo sapiens
Source: Enrichr library IDG Drug Targets 2022
Set type: protein targets of a drug or compound
Resource: https://drugcentral.org/

Genes (12):
ALOX15, AR, CYP19A1, ESR1, ESR2, HSD17B1, HTR2B, PGR, SERPINA6, SHBG, SLC6A4, STS
